microRNA set: heme A biosynthetic process (GO:0006784)
Species: Mus musculus
Database: miEAA, GO Annotations indirect mature

microRNAs (22):
mmu-miR-103-3p, mmu-miR-107-3p, mmu-miR-1187, mmu-miR-1192, mmu-miR-1198-5p, mmu-miR-129-5p, mmu-miR-1906, mmu-miR-1949, mmu-miR-297a-5p, mmu-miR-297b-5p, mmu-miR-297c-5p, mmu-miR-345-5p, mmu-miR-466a-5p, mmu-miR-466d-5p, mmu-miR-466e-5p, mmu-miR-466i-5p, mmu-miR-466k, mmu-miR-466l-5p, mmu-miR-466p-5p, mmu-miR-495-3p, mmu-miR-511-3p, mmu-miR-669f-3p
